# TTYH3

Organism: Homo sapiens
Source: Enrichr library BioPlex 2017
Set type: proteins that physically interact with the named protein or belong to its complex
Resource: http://bioplex.hms.harvard.edu/

Genes (19):
TNFRSF1A, P2RY12, ASGR2, IPPK, DHRS9, CDKAL1, FPR2, TMEM171, CD70, CD27, SLCO6A1, GYPB, GPR141, S1PR1, UXS1, RETREG3, PACC1, PTGIR, LPAR1
